Serpins (SPN)
Drosophila melanogaster, FlyBase gene groups

Identifier: FBgg0000103
Child terms with annotated genes: Non-inhibitory serpins (N-SPN) (13); Inhibitory serpins (I-SPN) (17)

Non-inhibitory serpins (N-SPN) (13):
CG43366, Spn77Bb, Spn47C, Spn85F, Spn75F, Acp76A, Spn100A, Spn43Ad, Spn31A, Spn53F, Spn77Bc, Spn43Ab, Spn28Db

Inhibitory serpins (I-SPN) (17):
- Spn88Eb (Serpin 88Eb)
- Spn77Ba (Serpin 77Ba)
- Spn28B (Serpin 28B)
- Spn38F (Serpin 38F)
- Spn42Da (Serpin 42Da)
- nec (necrotic)
- Spn27A (Serpin 27A)
- Spn88Ea (Serpin 88Ea)
- Spn42De (Serpin 42De)
- Spn42Dd (Serpin 42Dd)
- Spn43Aa (Serpin 43Aa)
- Spn42Db (Serpin 42Db)
- Spn28F (Serpin 28F)
- Spn28Dc (Serpin 28Dc)
- Spn55B (Serpin 55B)
- Spn28Da (Serpin 28Da)
- Spn42Dc (Serpin 42Dc)
